# cardiac muscle cell differentiation (GO:0055007)

Organism: Danio rerio
Source: FishEnrichr library GO Biological Process GeneRIF Predicted zscore
Set type: genes predicted for the term from their co-expression with genes already linked to it

Genes (56):
ajuba, akt2, amotl2a, arf1, boc, cad, cdh2, cemip2, col18a1a, ctcf, ctnna1, dld, dtnba, dvl2, elavl1a, esco2, fbl, fbn3, fermt2, fgfr1a, gata5, gpc4, gspt1l, hcfc1a, hdac1,
id1, igf2bp1, inppl1a, itga5, jam3b, lamb1a, myo18ab, ncaph, notch1b, notch3, nucleolin, pard6gb, pcna, prpf8, rac1a, rarab, rock2a, ror2, ryk, sae1, smarca4a, smo, sox11a, ssrp1a, sulf1,
ttk, vangl2, vclb, wls, yap1, ybx1
